Organism: Homo sapiens
Source: ChEA3 tissue library, all tissues
Content: genes co-expressed with the factor in samples of this tissue

Co-expressed genes (300):
HNRNPA1P54, SLC35E3, RPS6KA5, SAG, SHOX, CA5A, USP8, BTBD7P1, CHST12, ADAMTSL3, ZBTB8B, C15orf40, PCDHB1, WTIP, PPARA, MPV17L, CCDC122, ZNF506, PEX26, ZNF793, ZNF556, METTL21A, ZBTB8A, FAM241A, NEDD4,
FAM221A, TSLIG3C, CYSLTR1, YIPF4, C4orf36, TMEM212, ZNF70, TRIM72, ZNF891, HERC2P5, RP11-307A17.2, ZBTB25, KIAA1328, CACNA1D, ZNF445, HERC2P8, WDPCP, RPAP2, ALG14, KPNA5, C5AR2, ASB3, MCF2L2, HINFP, TTC7B,
C2CD3, TMEM45A, GNRHR2, AGO3, AP1M1, NDUFV3, HELB, FTO, PGBD4, SLC9A4, CDKL5, FRK, CLN5, SHISA9, MIPOL1, CACNA1A, RILPL1, CTD-2521M24.4, SLC25A16, OPA3, TBC1D8B, FAM228B, OPHN1, AP4S1, MORC4,
CMB9-22P13.1, ZNF397, L2HGDH, METTL2B, TRIM73, INTU, SFI1, SCAND2P, GDPGP1, SULT1B1, CCDC125, ODF2L, GATD1, ZC3H8, BCAS4, TMEM192, ATXN3, LMOD3, SFT2D2, ACOT11, RP11-10O17.1, ZC3H11D, RP5-1000K24.2, SPATA17, ZNF431,
PCSK7, CEP43, ZNF382, PDZD7, CYB5R5, TCAF2, XPNPEP3, INO80C, RPLP0P2, NOPCHAP1, LRRC57, PCDHA4, CNR2, ORC4, ZNF347, RP4-569D19.5, TPH1, NUGGC, TCEANC2, DNASE1, CFAP54, POLR2J3, ZNF527, OLA1P3, NPFFR1,
FSIP2, GEMIN6, AC073065.3, SUZ12P1, PGM5P2, MPLKIP, MORN3, ZNF713, ACBD7, MARVELD2, XKR9, ORAI2, CSPG4P12, GTF2IRD2, NEUROD2, TOGARAM2, BLOC1S6, RP11-286N22.8, CFAP69, TSPAN10, RP11-331G2.6, C2orf81, GABPB2, NPM1P40, ZBTB20,
USHBP1, KLHL33, ATP9B, RPP14, KCNE4, RSKR, MYLK3, TRIM41, GPALPP1, TCF23, KCNMB1, RPSAP48, RP11-44M6.3, IGHVII-30-43, MGC2752, SBF2, RP11-153M7.3, SPATA4, GRAMD4P3, SLC27A5, HLA-DQA1, CATSPERG, ZNF688, RP11-111M22.2, RP11-93O17.2,
FOXP1, ZNF8, REXO1L1P, RP11-38O23.4, ZNF383, LRCH3, RP11-229P13.2, ASTN2, MOGAT3, FBXL18, C2orf92, TMEM182, PKD1L2, P2RX5-TAX1BP3, MTHFD2P1, HTN1, TAF8, CFLAR, ZKSCAN3, SMAD2, ABCC9, DISP2, AC156455.2, RP5-994D16.11, HOOK3,
RASEF, SLC60A2P1, CNKSR3, MANSC1, TLCD2, DMAC2L, ASPA, SPRYD4, MGAT4C, CNNM2, AC006509.7, KB-1980E6.2, ATP10B, LRRC69, FAM227A, KYNU, PDE6A, CCDC30, GPM6A, XKR4, ZNF320, PPIAL4G, ZNF785, ZNF283, HCAR1,
HEMK1, GK5, ZNF814, KIR3DX1, GSTO2, CLN3, NOL9, IZUMO2, PDE12, CHST5, EBPL, AC074019.2, ZDHHC24, TMEM213, KIN, CHST6, EFCAB11, HNRNPA1P40, KCNJ3, OPRD1, CRYBB2P1, RAB12, LIPH, RASGRP3, SPIRE2,
SCLY, FBXL20, NAALADL2, ME2, EFCAB12, SLITRK5, ZNF774, NEGR1, ZNF791, TSLIG1, AFMID, DAPK2, PLEKHA3, KCNJ15, MTRFR, NMNAT1, KCNG4, CRX, APOOL, RP11-586D19.1, ZNF37BP, AACS, SPATA6L, UBXN2A, ZNF557,
AVL9, TCTN1, ZNF850, VPS53, GOSR1, WHAMMP3, RAD51D, NIFKP4, CCNB3P1, ZNF554, PDE11A, RNF115, NEK5, TMEM266, ZNF665, SH2D3A, ZNF264, SLC35A3, FBXO48, ABCA9, ZNF101, MLLT3, PLD5, ORC6, ZNF674

Transcription factor: ZNF26 (zinc finger protein 26)
